GOBP_IMMUNOGLOBULIN_PRODUCTION_INVOLVED_IN_IMMUNOGLOBULIN_MEDIATED_IMMUNE_RESPONSE
Homo sapiens, MSigDB 2026.2.Hs, GO biological process

immunoglobulin production involved in immunoglobulin-mediated immune response

Exact source: GO:0002381

Members (40):
LIG4 BATF SANBR TNFSF4 SHLD1 PCYT1A RNF168 MLH1 CCR6 TFRC MAD2L2 SHLD3 TP53BP1 RIF1 KMT5C NBN HSPD1 SLC15A4 PARP3 XCL1 TRAF3IP2 TNFSF13 MSH6 SUPT6H CLCF1
CD40LG RNF8 IL40 HMCES IL4 PMS2 PAXIP1 NFKBIZ EXOSC6 IL10 MSH2 EXOSC3 SHLD2 KMT5B TGFB1
